Phenotype: submarginal wing cell
Species: Drosophila melanogaster
Database: FlyBase phenotype annotations (phenotypic class, or the anatomical structure affected)
Description: Wing cell (intervein) region between L2 and L3 (Ferris, 1950; Lindsley and Zimm, 1992).
Identifier: FBbt:00004772
Parent terms: is a wing cell

Genes whose perturbation gives this phenotype (8):
- bs (blistered): bs<11> PMID:7956840
- dpp (decapentaplegic): dpp<d33> PMID:11151298
- Egfr (Epidermal growth factor receptor): Egfr<f2> PMID:11151298
- gbb (glass bottom boat): gbb<1> PMID:9636086; gbb<4> PMID:9636086
- N (Notch): N<34b>
- net (net): net<Ch86>; net<1> PMID:15371308
- salm (spalt major): salm<unspecified> PMID:15079076
- tkv (thickveins): tkv<1> PMID:11151298
